# basal ganglia cerebrovascular disease

Organism: Xenopus laevis
Source: Alliance of Genome Resources disease annotations
Evidence codes: IEA electronic annotation

A pathological condition caused by impaired blood flow in the basal regions of cerebral hemispheres (BASAL GANGLIA), such as INFARCTION; HEMORRHAGE; or ISCHEMIA in vessels of this brain region including the lateral lenticulostriate arteries. Primary clinical manifestations include involuntary movements (DYSKINESIAS) and muscle weakness (HEMIPARESIS).

Associated genes (2):
- gsn.L (gelsolin L homeolog): marker via orthology, IEA based on GSN (Hsa)
- gsn.S (gelsolin S homeolog): marker via orthology, IEA based on GSN (Hsa)

Identifier: DOID:10991
Synonyms: Basal Ganglia Vascular Disease; basal ganglia vascular diseases; Lenticulostriate Vascular Disease; Lenticulostriate Vascular Diseases; Lenticulostriate Vasculopathies; Lenticulostriate Vasculopathy
Parent terms: is a cerebrovascular disease; is a basal ganglia disease
